# CACUUCA

Organism: Rattus norvegicus
Source: miEAA, miRBase Seed family mature

microRNAs (1):
- rno-miR-547-5p
